Organism: Homo sapiens
Source: Enrichr library DepMap WG CRISPR Screens Broad CellLines 2019
Set type: genes whose CRISPR knockout reduces the fitness of a cancer cell line
Resource: https://depmap.org/

Genes (399):
ZNF74, CABP2, RASL10A, TLK2, TIE1, DDN, FNDC10, AGO1, C1orf74, GPR61, SCAF1, MAP3K11, TSC2, MED27, GLRX3, UGP2, NPIPB5, MTG1, ANKRD17, WDR48, MRM3, COG7, ELP4, EP300, PCM1,
PLPBP, ATP5MC1, NSUN4, CEP55, C19orf25, PAXIP1, ASH1L, LSM10, YPEL3, CD101, KMT2B, RAD1, DIDO1, NUP188, MIMS1, YPEL1, OGDH, CPAP, SLC34A3, SMG9, MRPL37, WDTC1, ABCG1, AKR7A3, QSOX2,
SMARCA2, MAP2K7, RHOD, POLR1G, SIAH1, GSTM3, TTC14, TOP3B, PGM3, DDX39B, EGLN2, LIMS1, OR7G2, C22orf39, ACOT12, H2AC7, SLC38A2, SIPA1, TAF4, PGLS, IHO1, PRPF39, CEP152, SSBP4, RELA,
ABCA2, LPAR2, IGSF3, PDCD6IP, SPAG5, PABIR1, CREBBP, TAF3, PIGO, POLG, YWHAZ, GNAQ, PDCL, INO80B, TVP23C, UBIAD1, VPS72, KIF18B, ITGAV, KIF20A, NDUFS8, PRODH2, LDLR, TRMT10C, RAD54L,
MAPK1, UTP6, STRA13, WWTR1, DENND2C, DLST, KCTD10, NRARP, OR8A1, LRP4, SNX32, ASCL5, LCN10, TRIM49C, UBL4B, PROSER1, HCRTR1, NRBF2, CTDNEP1, RASD2, ASF1B, PTP4A1, BPTF, RBX1, CDK12,
WDR83OS, CTSF, CDK5RAP2, WDR83, GPI, AP3M2, TTF1, PNISR, SLC25A1, XYLT2, CPT1A, WBP4, CTU1, ALG8, MRPL30, PFAS, DPY30, KMT2A, AHCYL1, LIAS, LCN6, CCDC144A, KDSR, SAP130, RHOA,
RAC3, TMEM201, ASF1A, RPS10, MT1G, LRP5L, PAGR1, WSB1, PRODH, SYT12, DPF2, HS6ST1, DPP7, SLC6A17, ADAT3, DNMT1, ZNF335, TYMS, BOLA2, OLFML2A, TMEM210, BRAT1, BRMS1, SRRD, PALM,
YAP1, ZC3H11A, SLC29A2, NFATC2IP, ALX3, LIN52, PACS1, TMEM61, TUBA3D, ZDHHC8, RBM15, RNF224, RBM4, CWC25, LYRM2, VAC14, PXN, CCDC85B, AIP, RPL13A, MIB1, RER1, GABPB1, SDHAF1, DIPK1A,
PKN2, SMG8, SEMA4C, ZNF691, CHD1, ZC3H13, HNRNPA0, LURAP1, BACC1, MGAT1, CCP110, NRDC, UMPS, KIF2C, ARID3A, LRP5, ABT1, RFK, CDK2AP2, KRAS, MEAF6, PALB2, CCNF, SSB, PRSS50,
UPF3A, CDK4, CNEP1R1, RPE65, TBP, CPAMD8, NUP58, RIMBP3B, BICDL2, PPP6R3, TUFM, ZACN, UXS1, DMRTA2, OR4A47, CIMIP2A, KIF22, PPP2R2A, UAP1L1, CNIH2, LCN15, TIGD1, EPS8L3, ILK, PIP5K1A,
ATXN10, DROSHA, SLC39A10, TRNAU1AP, DPPA5, LINC02875, TFAP4, FPGS, NR0B2, GANAB, CSDE1, PSPC1, UBE4B, PTAR1, COQ7, TPM4, TAF12, NPAS4, DNAJA1, ARHGEF7, LHX3, EXTL2, TRMT6, SLC3A2, BECN1,
PTPN1, RPIA, PAPOLA, HAO2, INTS12, H2BC18, CLCC1, MAN1B1, VCL, EXOC2, SOWAHC, YIF1A, MTERF3, ASH2L, BRD8, YTHDF2, THAP7, LCMT1, TMEM127, DGCR6L, ARHGAP23, APC, TRIM37, PAICS, TNFRSF12A,
GTF2F1, ARPC2, HNF1B, NIPBL, RPUSD4, RNF25, PAK2, SLBP, ENTPD2, MUS81, NUP37, DCPS, TXNRD2, KRT17, RPUSD3, TRUB2, CHKA, DDX28, LIPT1, GFPT1, ATXN7L3, PMM2, TBC1D29P, GAL, BRPF1,
FZR1, FAAP24, USHBP1, KCNA10, ATP6V0D1, STT3B, ACSL3, OR1E2, PEF1, AJM1, CEP68, TEFM, GP1BB, TUBA4A, PGP, ADSS2, LRP8, MEN1, EPC2, GPR179, PTCH2, NDUFS1, TRAF2, AIFM3, SLC20A1,
LAMTOR1, INO80E, PHPT1, CST6, CCDC87, SDF2L1, COG6, ZNF629, DIPK1B, CYP4F11, MRPL23, TFPT, PITPNM1, CHTF18, OSBP, ZEB1, FANCF, GTPBP10, ELMO2, ZFP91, PEX1, KLF7, UVRAG, ZFR, ATP1B3,
ELOF1, LCN8, ARMC5, CA5A, GLS, REXO1, FBXO3, TLCD1, UBE2S, SSNA1, TM2D2, KRTDAP, EGLN1, NUFIP1, UCHL5, FECH, ZBTB7A, RIF1, TWF1, TEAD1, MRPS30, DNAJC19, PITRM1, GCSH

Set: HCC515
